# 4-hydroxyproline metabolic process (GO:0019471)

Organism: Caenorhabditis elegans
Source: WormEnrichr library GO Biological Process AutoRIF Predicted zscore
Set type: genes predicted for the term from their co-expression with genes already linked to it

Genes (200):
aagr-4, acn-1, acs-20, alh-3, atrn-1, B0393.5, blmp-1, bre-1, bus-5, bus-8, C01B10.11, C01F1.5, C05C8.7, C06G1.1, C09F9.2, C11H1.5, C14B9.2, C14H10.3, C26B9.3, C32D5.12, C34C12.6, C34F6.1, C44C1.1, C52G5.2, calu-1,
cdh-10, cdh-12, cdh-5, cdh-7, chtb-1, clec-180, col-128, col-46, col-76, cor-1, crb-1, crt-1, cuti-1, cyp-42A1, D1054.9, dbd-18, dbd-2, dbd-8, dep-1, dex-1, dhs-16, dnj-27, dnj-7, dpy-11, dpy-18,
dpy-2, dpy-3, dpy-5, dpy-7, dpy-8, dpy-9, dre-1, eat-20, eef-1A.2, enpl-1, epi-1, eps-8, F01D5.6, F01G10.10, F01G10.9, F10G8.8, F13D11.4, F14B8.5, F15B9.8, F20G2.3, F21E9.2, F23H12.5, F30H5.3, F41G3.3, F44E2.4,
F46G11.2, F47B7.2, F49E10.2, F52F10.2, F56D2.3, F56D3.1, fasn-1, fbn-1, fdgt-1, fkb-3, fkb-5, gldi-9, glf-1, gly-8, grd-1, grh-1, grl-7, gtnt-16, H03E18.1, H42K12.3, hlb-1, hsp-3, hum-4, hum-6, idpp-1,
igcm-1, ile-2, inx-13, K01A2.5, K02G10.5, K03B8.6, K08B12.1, K08E7.5, K10D3.4, lam-2, let-268, let-4, let-653, lgc-22, lgx-1, lipl-6, lips-9, lon-3, lon-8, lpr-3, lpr-5, maph-1.1, mboa-1, mig-6, mlt-10,
mlt-8, mlt-9, mltn-3, mua-3, nas-37, nhx-9, nid-1, noah-1, noah-2, nra-4, oac-46, osr-1, pan-1, pat-2, pat-4, pdi-2, phy-2, prmn-1, ptc-3, ptr-1, ptr-11, ptr-15, ptr-18, ptr-19, ptr-4,
pxn-2, R03E9.2, R03H10.2, rml-4, rml-5, sqt-1, sqt-2, subs-4, sups-1, syg-1, sym-1, T03D8.6, T03G6.1, T04B8.5, T06G6.6, T08G2.2, T09B4.8, T12E12.6, T19B10.2, T19B10.5, T22F7.3, T26C5.2, T27A10.6, tag-123, tag-297,
tln-1, trap-2, tsp-14, txdc-12.1, uggt-1, unc-112, unc-52, vab-19, W01C8.5, wdr-62, wrt-1, wrt-10, Y38H8A.1, Y39G8B.1, Y43F4A.1, Y46G5A.29, Y57G11C.31, Y65B4BL.1, Y71G12B.25, Y73E7A.8, ZC123.1, ZC84.1, ZK1025.2, ZK1025.8, ZK154.1
